GO0000904 cell morphogenesis involved in differentiation
Mus musculus, miEAA, miRWalk GO mature

microRNAs (14):
mmu-miR-324-3p, mmu-miR-294-3p, mmu-miR-17-5p, mmu-miR-293-3p, mmu-miR-290a-3p, mmu-miR-292a-3p, mmu-miR-30e-5p, mmu-miR-295-3p, mmu-miR-291a-3p, mmu-miR-19b-3p, mmu-miR-200a-3p, mmu-miR-9-5p, mmu-let-7b-5p, mmu-miR-124-3p
